Gene list: MP:0002795 dilated cardiomyopathy
Species: Mus musculus
Database: Enrichr library MGI Mammalian Phenotype 2017
Set type: genes associated with a phenotype

Genes (44):
A1cf Abca5 Cap2 Cav1 Cox7a1 Csrp3 Des Fkbp1a Gja5 Hbegf Hexim1 Hnrnpa1 Ighmbp2 Irx4 Kras Large1 Ldb3 Lmna Lmod2 Ly6e Mcoln1 Mybpc3 Myh10 Myh11 Myh6
Myl2 Nexn Ngf Opa3 Pdlim3 Pdlim5 Ppp1r13l Ptpn11 Raf1 RNR2 Sgcd Slc6a4 Slc6a6 Sod2 Tbx20 Timp3 Trim54 Ttn Zmpste24
